CUCURBITACIN B
Homo sapiens, Harmonizome dataset DGIdb Drug Targets 2026

A cucurbitacin in which a lanostane skeleton is multi-substituted with hydroxy, methyl and oxo substituents, with unsaturation at positions 5 and 23; a hydroxy function at C-25 is acetylated. (Chemical Entities of Biological Interest Ontology, CHEBI_3941)

Link: https://dgidb.org/results?searchType=drug&searchTerms=CUCURBITACIN B
Set type: drug
Association: protein-drug associations by data aggregation and curation
Measurement: association by data aggregation

Genes (7):
TAS2R10 STAT3 TOP1 SMAD3 ATXN2 ATAD5 IDH1
